Set: GOBP_NEGATIVE_REGULATION_OF_GTPASE_ACTIVITY
Species: Mus musculus
Database: MSigDB 2026.2.Mm, GO biological process
Description: negative regulation of GTPase activity
Exact source: GO:0034260

Members (26):
Bbs4, Lrrk2, Tsc1, Rrp1b, Tmed2, Mkks, Amot, Gpsm1, Arrb1, Lrch1, Plxnb3, Spry2, Sh3bp4, Spry1, Adcyap1, Rap1gds1, Rgn, Ptprn2, Dab2ip, Arl2, Rcc2, Arrb2, Arfgef1, Usp17le, Pecam1,
Ttc8
